microRNA set: DNA recombination
Species: Mus musculus
Database: miEAA, miRPathDB GO Biological process mature

microRNAs (1):
mmu-miR-3078-5p
